# spinocerebellar ataxia 17

Organism: Rattus norvegicus
Source: Alliance of Genome Resources disease annotations
Evidence codes: IEA electronic annotation

An autosomal dominant cerebellar ataxia that is characterized by chorea, dementia, dystonia, spasiticity and seizure, has material basis in CAG repeat expansion in the TBP gene.

Associated genes (3):
- Tbpl1 (TATA-box binding protein like 1): implicated via orthology, IEA based on SPT15 (Sce)
- Tbp (TATA box binding protein): implicated via orthology, IEA based on SPT15 (Sce), TBP (Hsa), Tbp (Mmu)
- Tbpl2 (TATA box binding protein-like 2): implicated via orthology, IEA based on SPT15 (Sce)

Identifier: DOID:0050967
Synonyms: cerebelloparenchymal disorder II; CPD2; CPD, late-onset recessive type; HDL4; Huntington's Disease-Like 4; Huntington Disease-Like 4
Parent terms: is a digenic disease; is a autosomal dominant cerebellar ataxia; is a olivopontocerebellar atrophy
